Organism: Gallus gallus
Source: Gene Ontology annotations
Aspect: cellular component
Evidence codes: IEA electronic annotation

Genes annotated directly (1):
- ITPR1 (inositol 1,4,5-trisphosphate receptor type 1): part of, IEA

GO term: TCR signalosome
A multi-protein complex containing at least the T-cell receptor complex and the LAT (linker for activation of T cells) scaffold protein. Also contains a variety of signaling proteins including co-receptors, kinases, phosphatases and adaptors such as CD8. Connects events on the plasma membrane to distal signaling cascades to ultimately modulate T cell biology.
Identifier: GO:0036398
Synonyms: LAT signalosome; linker for activation of T cells signalosome
Parent terms: is a protein-containing complex
